InterPro Predicted Protein Domain Annotations
Organism: Homo sapiens
Source: Harmonizome
Protein domains predicted for gene products based on sequence similarity to known domain signatures

C1R, C1S, MASP1, MASP2 (Peptidase S1A, complement C1r/C1S/mannan-binding)
LOC101060233 (Opsin red/green sensitive)
NCF1 (Neutrophil cytosol factor 1)
C12orf71 (Protein of unknown function DUF4640)
LGMN, PIGK (Peptidase C13, legumain)
CNN1, CNN2, CNN3, LIMCH1 (Calponin/LIMCH1)
CEP85 (Centrosomal protein of 85kDa)
SLC9A2, SLC9A4 (Na+/H+ exchanger, isoform 2 (NHE2))
HGD (Homogentisate 1,2-dioxygenase)
RGN (Senescence marker protein-30 (SMP-30))
CEP152 (Centrosomal protein of 152kDa)
RBKS (Ribokinase)
BIN1 (Amphiphysin 2)
NNT (NADP transhydrogenase, beta subunit)
DLST (Dihydrolipoamide succinyltransferase)
EXOSC4, EXOSC5, EXOSC6, EXOSC7, EXOSC8, PNPT1 (PNPase/RNase PH domain)
SCMH1, SCML2, SCML4, SFMBT1, SFMBT2 (Protein of unknown function DUF3588)
CLUH (Clustered mitochondria protein)
MAS1 (Proto-oncogene Mas)
SYNJ1, SYNJ2 (Domain of unknown function DUF1866)
DHH, IHH, SHH (Hedgehog protein)
NELFCD (TH1 protein)
STON2 (Stonin-2, N-terminal)
TENM1 (Teneurin-1)
ADM (Adrenomedullin)
VGLL1, VGLL2, VGLL3 (Vestigial/tondu)
MYCT1 (Myc target protein 1)
SRGAP2, SRGAP2B, SRGAP2C (SLIT-ROBO Rho GTPase-activating protein 2)
GDI1, GDI2 (Rab GDI protein)
DENND11 (Protein of unknown function DUF2347)
